Organism: Homo sapiens
Source: ChEA3 tissue library, heart
Content: genes co-expressed with the factor in samples of this tissue

Co-expressed genes (300):
TPI1P2, SENP3-EIF4A1, BORCS8-MEF2B, LGALS1, NIBAN2, DNAAF8, CAVIN1, AC098614.2, AXL, MEX3B, SLC1A1, BFSP1, ADGRF3, PML, IRAK1, RP11-196G11.1, MICAL2, FLNA, QSOX1, GP5, CYB561D2, VAX2, DOK1, WSB2, NHLRC1,
AC112497.1, ADAM9, SMPD1, COL4A2, H2BC20P, DLX1, SIDT2, CCIN, TCTA, COL1A2, TSPAN8, ENDOD1, ETHE1, TNFRSF10D, GPRC5A, EVA1A, AMOTL2, AHRR, RUSC2, TSPO, FAM53A, DRP2, PLK3, SBDSP1, PDLIM2,
NPR2, VASN, COL8A1, MVP, COPZ2, RPL35P2, ITGA5, PLPPR2, CCND1, PPP1R18, ITGA3, SLC35B2, TSSK5P, GALNT10, ARSA, COL4A1, ANXA5, ELOVL1, NT5E, RP11-717K11.2, MMP17, RECK, GALNT5, PLOD1, GSDME,
CARD9, COPG1, RP11-686D22.3, LIPA, CTTN, NLRP1, TOR1B, FAS, PXDN, SPOCK1, SLC35E4, SPSB1, EDIL3, SYDE1, CCDC190, ITGB1, S100A3, SRPRA, LRP10, TMEM130, TAGLN, ANXA2, SH3RF1, SLC25A43, GBA1,
ACTN4, CD151, RP11-864I4.1, RP11-397J20.1, GPR150, DHX58, EXT1, MICAL1, EHD2, TWF1, P4HB, PIGZ, MRC2, PAPSS2, SGK1, STX1A, CTIF, CCN2, STAT1, NCDN, PTGIR, ERLEC1, APMAP, ORMDL3, RAB11FIP5,
LMNA, LOXL2, TRAM2, ARID5B, MAN2B2, MOV10L1, PKD2, IER3, DAW1, SHISAL1, HEG1, SHC3, SLAMF7, KISS1, MAN1B1, WDR1, THBS1, TOX2, C19orf38, SURF4, CBLN3, PLBD2, FBXO39, MTX1LP, ADCY7,
RP11-1166P10.1, VOPP1, PNMA2, EHD1, RP11-187C18.3, RP1-34B20.21, CALHM5, RCN3, EDEM1, C8orf48, MMP14, MFSD1, PLAT, COL4A4, SEC61A1, CDC42EP2, ZGPAT, GJC2, TTC7A, CLIC3, GBP3, ITGB5, CNGA1, MEGF6, AVPI1,
SLC2A10, TIMM8AP1, SNX33, COMT, LRRC15, RIC8A, TNFAIP6, FEZ1, MYH9, REXO2, CERCAM, MYL12B, TPBG, GSS, SLC9D1, NTM, RGS4, PIEZO1, IFNE, HSF2BP, GLIPR1, AVEN, RP11-729L2.2, PLEC, TMEM200A,
NANOS3, ACTRT3, TUBB6, S100A16, DGKQ, DCBLD1, NUDT18, SWI5, RHOC, NAGLU, SLC20A1, GNAT2, TAX1BP3, CEP170B, UNC93B1, NAGPA, LOXL1, CSRP1, H4C8, CSGALNACT2, PRKCA, TPST1, TNFRSF12A, CYP24A1, PSG5,
TNFRSF10B, MYDGF, BCAP31, IMPDH1, LOXL3, LPXN, ECE1, BCL2L2-PABPN1, MTCL3, CDC42EP1, TLR6, AC112198.1, TAF13, KRT86, FAM194C, ARPC1B, MYL5, CLSTN1, TWSG1, SLC45A1, EPHA2, RWDD2B, PLOD3, PEX39, ASL,
STIMATE, TMEM14A, SH3BGRL3, TSHZ3, KRT8P23, ERGIC1, DYNLT3, FBLN5, ANTXR1, DNASE2, RBCK1, CABCOCO1, PLXNA3, RP11-295K3.1, TMEM267, HSPG2, CYB561D1, PRAG1, EFEMP2, TIMP2, CFAP157, EMP3, SLC52A2, MMP1, C11orf24,
SRGN, RAB36, MGARP, DEPDC7, SUSD2, ZFYVE28, CDK15, DUSP14, SHC1, LTBP2, NIPAL3, EXT2, NCSTN, B4GALT1, AGA, SNORC, SFXN3, DDAH1, SELENOM, ARF4, MAPK3, SPRED3, TEKTIP1, DNASE1L1, CYTH3

Transcription factor: GFI1 (growth factor independent 1 transcriptional repressor)
